Organism: Rattus norvegicus
Source: Alliance of Genome Resources disease annotations
Evidence codes: IEA electronic annotation

Associated genes (1):
- Pth1r (parathyroid hormone 1 receptor): implicated via orthology, IEA based on PTH1R (Hsa)

Disease: chondrodysplasia Blomstrand type
An osteochondrodysplasia that is characterized by rapid endochondral bone maturation, short limbs, dwarfism and prenatal lethality, has material basis in autosomal recessive inheritance of mutation in the PTH1R gene.
Identifier: DOID:0060387
Synonyms: Blomstrand lethal chondrodysplasia; Blomstrand lethal osteochondrodysplasia; Blomstrand osteochondrodysplasia; Blomstrand syndrome; BOCD; lethal congenital dwarfism with accelerated skeletal maturation
Parent terms: is a hereditary multiple exostoses; is a osteochondrodysplasia
